# tendon cell differentiation

Organism: Homo sapiens
Source: Gene Ontology annotations
Aspect: biological process
Evidence codes: IEA electronic annotation; ISS sequence or structural similarity

The process in which a relatively unspecialized cell acquires the specialized features of a tendon cell. Tendon cell are elongated fibrocytes in which the cytoplasm is stretched between the collagen fibres of the tendon. Tendon cells have a central cell nucleus with a prominent nucleolus, a well-developed rough endoplasmic reticulum, and are responsible for synthesis and turnover of tendon fibres and ground substance.

Genes annotated directly (2):
- BMP4 (bone morphogenetic protein 4): involved in, ISS; IEA
- SCX (scleraxis bHLH transcription factor): involved in, ISS; IEA

Identifier: GO:0035990
Synonyms: muscle attachment cell differentiation
Parent terms: is a cell differentiation; part of tendon formation
